GO term: hexosaminidase activity
Species: Xenopus tropicalis
Database: Gene Ontology annotations
Description: Catalysis of the cleavage of hexosamine or N-acetylhexosamine residues (e.g. N-acetylglucosamine) residues from gangliosides or other glycoside oligosaccharides.
Identifier: GO:0015929
Parent terms: is a hydrolase activity, hydrolyzing O-glycosyl compounds
Child terms with annotated genes: hyalurononglucosaminidase activity (7); alpha-N-acetylglucosaminidase activity (1); beta-N-acetylhexosaminidase activity (3)
Aspect: molecular function
Evidence codes: IBA biological aspect of ancestor; IEA electronic annotation

Genes annotated directly (3):
- hexd (hexosaminidase D): enables, IEA; IBA
- hexdl (hexosaminidase D like): enables, IEA; IBA
- oga (O-GlcNAcase): enables, IEA; IBA

Further genes annotated to more specific terms (9):
hyal4, cemip2, LOC100491930, hyal2, spam1, hyal1, hexb, cemip, naglu
